Organism: Homo sapiens
Source: Enrichr library DSigDB
Set type: genes related to a drug: targets, kinase assay hits, perturbation signatures and literature links
Resource: http://tanlab.ucdenver.edu/DSigDB/DSigDBv1.0/

Genes (20):
- AHR (aryl hydrocarbon receptor)
- AR (androgen receptor)
- BCL2L1 (BCL2 like 1)
- CASP3 (caspase 3)
- CXCL8 (C-X-C motif chemokine ligand 8)
- CYP1B1 (cytochrome P450 family 1 subfamily B member 1)
- ESR1 (estrogen receptor 1)
- ESR2 (estrogen receptor 2)
- MCL1 (MCL1 apoptosis regulator, BCL2 family member)
- NR1I2 (nuclear receptor subfamily 1 group I member 2)
- NR1I3 (nuclear receptor subfamily 1 group I member 3)
- PPARA (peroxisome proliferator activated receptor alpha)
- PPARD (peroxisome proliferator activated receptor delta)
- PPARG (peroxisome proliferator activated receptor gamma)
- RXRA (retinoid X receptor alpha)
- RXRB (retinoid X receptor beta)
- RXRG (retinoid X receptor gamma)
- TNNC1 (troponin C1, slow skeletal and cardiac type)
- TNNI3 (troponin I3, cardiac type)
- TNNT2 (troponin T2, cardiac type)

Set: DIETHYL PHTHALATE CTD 00000348
